Organism: Homo sapiens
Source: miEAA, NPInter mature

microRNAs (2):
- hsa-miR-532-3p
- hsa-miR-758-3p

microRNA set: NRG4
